Organism: Homo sapiens
Source: DisGeNET, all sources
Class: Neoplastic Process

Score 0.1 to 0.3 (12):
AFP, BRAF, CD44, CDKN2A, CEACAM5, CTNNB1, EGFR, ERBB2, TP53, VEGFA, SMUG1, CD274

Score below 0.1, mostly text-mined (723):
KLK3, KRAS, IL6, PTGS2, CAV1, KIT, STAT3, ESR1, CXCL8, MET, MMP2, MGMT, MKI67, POU5F1, SPP1, TG, PROM1, ABCG2, MACC1, POU5F1P3, POU5F1P4, ALB, AR, BCL2, MTOR,
GPC3, IDH1, IGF1R, IL15, KRT19, MMP9, NFE2L2, NOTCH1, PDGFRA, PIK3CA, PTEN, CCL2, TERT, TNF, MIB1, MIR21, PARP1, AKT1, ALK, CALCA, CEACAM3, CEACAM7, EGF, FBP1, FGF2,
FGFR3, FOXM1, FOLH1, GABPA, GPT, HMOX1, KDR, EPCAM, MLH1, NPM1, PDCD1, PGR, MAPK3, PSG2, SCN1A, SNAI1, ZEB1, HSP90B1, RASSF1, KRT20, XAF1, AKR1B10, NACC1, AZIN2, GADL1,
MIR100, MIR150, LOC110806263, H3P10, AKT2, ALDH1A1, XIAP, AQP5, CCND1, BMI1, BSG, CD47, CDH13, CDH17, CIRBP, CLU, CSF1R, CTLA4, GADD45A, E2F1, EIF4E, EZH2, F2R, FGF13, GATA3,
GH1, GPX1, HRAS, IDH2, IGF1, IGFBP3, IL1B, KCNH2, LCN2, LEP, LGALS3, SMAD3, MDM2, MIF, MRC1, MYC, MYCL, NME1, NPC1, PGF, PIK3CB, PIK3CD, PIK3CG, PLAG1, PLK1,
PLS3, POMC, PON1, PRL, PTHLH, RELA, FSCN1, SOX2, TAC1, TEK, TGFB1, NKX2-1, TTF1, TYMS, CXCR4, HMGA2, TKTL1, BAP1, HDAC3, CLDN1, GDF15, UBE3C, PCLAF, KIF20A, YAP1,
CHEK2, RAB38, RMC1, TET2, CEP55, NANOG, COL18A1, SACK1D, CYTOR, MALAT1, MIR145, MIR1246, SERPINA3, ACACA, ACR, ACTB, ADAM8, ADRA1A, ADRA2B, JAG1, AGT, AGTR1, AKR1B1, ANGPT2, ANXA3,
ANXA11, APC, APCS, APEX1, BIRC5, AQP1, ARHGDIB, ARR3, ASNS, ASPH, ATM, ATRX, BCL2A1, BCL6, BMP2, BRCA1, BRCA2, BRS3, BUB1B, TSPO, VPS51, PTTG1IP, CANX, CASP3, CASR,
RUNX3, CBR3, CCK, CCNB1, CD6, CD14, MS4A1, CD34, CD68, CDK1, CDC25C, CDC42, CDH1, CDK2, CDK9, CDKN1B, CDKN2B, CDKN3, CDSN, CDX2, CENPE, CENPF, CISH, CMA1, CCR4,
CCR6, COL2A1, KLF6, MAP3K8, COX5B, CPE, CLDN4, CLDN7, CRP, CSF2, CTAG1B, CTSB, CTSL, CX3CR1, CXADR, CYP1A2, CYP1B1, CYP2D6, CYP19A1, DAB2, DAG1, DAPK1, DCC, ACE, AKR1C1,
NQO1, DMBT1, DPP4, DPT, DPYD, ATN1, ECM1, EDNRA, EDNRB, EPHA2, CELA1, ENG, EPAS1, EPHB1, EPO, NR2F6, ERCC2, ERG, ESD, ESR2, ETS2, EWSR1, EXT1, F2, FANCD2,
ACSL1, FAT1, FDXR, FGF3, GPC5, FGFR2, FGR, FHIT, FOXJ1, FLNB, FLT4, FN1, FSHR, FUT4, XRCC6, GFAP, GHRHR, GLI1, SFN, GPR42, GPX3, GSTM1, GSTP1, MSH6, GTF2H1,
GUCY2C, HAS1, HDAC1, HGF, HIF1A, HK1, HLA-A, HMGB1, NR4A1, HNRNPA1, HOXB7, HOXC@, HPN, HES1, HSF1, HSF4, HSPA4, HSPA5, HSPA9, HSPB1, HSPB2, HSP90AA1, HSPD1, TNC, ID1,
IFI27, IGF2R, IL1RN, IL10, IL16, IL17A, INSM1, INSR, ITGA6, ITGB4, ITGB6, JAK2, CD82, KIF3C, KISS1, KIF22, KRT5, LAMC2, STMN1, LCK, LCP1, LIF, LSP1, LTBP3, MXD1,
SMAD4, MAGEA3, MAT2A, MCM2, MCM7, MEN1, FOXO4, MMP1, MMP7, MMP11, MSH2, MT1M, MT-CO2, MUC1, MXI1, MYCN, MYD88, CEACAM6, NEK2, NOS2, NOS3, NOVA1, ODC1, OGG1, SLC67A1,
OSM, PRDX1, PAWR, PAX3, PAX5, SERPINA5, PCNA, PDGFRB, ENPP2, PECAM1, PGAM1, PI4KA, PKM, PMP22, POLD1, PPARG, PPP3CC, PRB3, PRKAR1A, PRKD1, MAPK8, PRLR, PROS1, PROX1, KLK6,
PSEN2, PSMD9, PTCH1, PTH, PTMA, PTPN3, PTPN12, PVT1, RASGRF1, RCN2, REG1A, RET, ROS1, RPE65, RPS7, S100A2, S100A4, S100A10, S100B, SAI1, SCD, CCL5, CXCL11, CXCL5, CXCL12,
SELE, SHOX2, ST6GAL1, ST3GAL3, SLC11A1, SLC16A1, SLC20A1, SLIT3, SNAI2, SMN1, SMN2, SMS, SPG7, SSR1, SSTR4, SSX2, SS18, STAT1, STAT4, STC1, AURKA, SYK, SYP, SYT1, TFF1,
TFPI, TGFB3, TGM2, THBS1, THOP1, TIMP1, TIMP3, TLR4, TLR5, TOP2A, TPM1, TRPC5, TSC2, TXN, UMPS, UPK2, UVRAG, VCP, VEGFC, EZR, VIM, VTN, XRCC5, ZKSCAN1, PRDM2,
TAM, GATD3, MAD1L1, SPOP, BARX2, CDC14B, MKNK1, USO1, TP63, NUMB, TNFRSF25, TNFSF10, TNFRSF10D, TNFRSF10C, SOCS2, PER3, SPHK1, SQSTM1, TIMELESS, HSPB3, F2RL3, LPAR2, OSMR, ZBED1, AURKB,
SOCS6, KLF4, SLIT2, GSTO1, NAPSA, NPEPPS, CARTPT, RIN1, NCOR2, PPM1F, PIEZO1, NR1I3, ABI1, ABCB6, CELA3A, EBI3, TRIM13, OLIG2, B3GNT3, TFG, SEMA3A, TIMM44, HOXB13, NXF1, CIB1,
ZNRD2, AGR2, SLC34A2, TACC2, PDPN, POSTN, IGF2BP3, KHDRBS1, CXCR6, DCTN6, OGA, SEPTIN9, HPSE, SMR3B, RALBP1, CKAP4, FERMT2, SLC27A4, GLIPR1, WWP2, ADAMTS8, PTP4A3, ADAMTS6, LZTS1, WIF1,
ANXA10, KLF8, DKK1, SMG1, PEG10, STAB1, NCAPD3, SATB2, TRAM1, CABIN1, SEC14L2, PHLDA3, NUP62, SNHG1, TRIM29, SLC7A11, CADM1, PART1, TMEM98, KLK13, GNL3, MYOF, RABGEF1, MCAT, DESI1,
SLCO4A1, BZW2, MCTS1, DSE, PSAT1, OBP2A, G0S2, IL21R, TAS2R13, TMED7, GOLT1B, GAL, ING4, DCTN4, HERC5, CKLF, ZNF639, BPIFA1, SLC22A17, UCHL5, ACKR4, GDE1, NLK, WWOX, CPSF2,
ROBO4, PBRM1, ZNF654, FBXW7, MEG3, CDCA7L, IL17RB, FERMT1, URGCP, ENAH, ZNF395, PCDHGA7, EIF5A2, CHPT1, ACKR3, CIAPIN1, SLURP1, SALL4, NDRG2, MTA3, INTS2, ANKRD36B, TRIB3, GAS5, GOLPH3,
GORASP1, CERK, WNK1, WNK2, DDA1, CDC73, MCPH1, RHBDF2, VTCN1, TBL1XR1, LPCAT1, DHDDS, SPSB1, CMIP, MAP1LC3B, MAP1LC3A, ZNF469, HINT2, MIR503HG, RIOX2, IL33, MTDH, H2AC25, SFXN1, CTHRC1,
HSPB6, PIGU, DOCK11, RSS, ASPRV1, DAB2IP, SLC35G1, RASSF6, DDX53, ZNF384, CTAG1A, TTTY10, TINCR, NEAT1, LYPD5, TAS2R64P, PWAR4, TICAM2, LINC-PINT, SLC6A10P, LIAT1, MIR106B, MIR126, MIR139, MIR149,
MIR152, MIR155, MIR182, MIR183, MIR185, MIR191, MIR19A, MIR19B1, MIR200C, MIR210, MIR214, MIR221, MIR26B, MIR29A, MIR296, MIR93, MIR17HG, MIR135B, MIR331, MIR338, MIR372, MIR196B, EID3, MIR424, MIR429,
MIR490, MIR146B, MIR501, RASSF10, LINC00273, CXADRP1, MIR542, HNRNPA1P10, MIR608, MIR628, SSX2B, SNHG8, HOTAIR, MIR939, CD24, MIR1290, TMED7-TICAM2, MIR3127, MIR3658, MIR4772, GATD3B, MTCO2P12, H3P23

Disease: Recurrent tumor
UMLS: C0521158
